Organism: Homo sapiens
Source: Harmonizome dataset Phosphosite Textmining Biological Term Annotations
Set type: biological term
Association: protein-biological term associations by occurrence of biological term in abstracts of publications describing phosphosite on protein
Measurement: association by text-mining

Genes (658):
HNRNPA1 SYT1 BAD TRPC3 PITPNA PLD2 NGFR ANXA5 PLEC PLA2G4A CLDN7 HRH1 MAP3K1 MAPK3 SCN5A SSH2 SCNN1A ACACB FRAT1 KRT8 AQP9 CARD11 LNPEP PI4KB CD28
MAPK7 AHR ASIC3 HNF4A VRK1 ILK LLGL1 PICK1 HMGA1 CKM SPN AKAP13 AQP1 STK11 MYL7 MIP SHC1 RDX MAP4 CYSLTR1 CD4 STAT6 TACSTD2 MYC RPS6KA4
PTRH2 MAPK8 KCNK3 IGF2R ARHGAP31 H2AX CEACAM1 L1CAM TMPO MSN SRSF5 AGTR2 PFKFB2 MYCL GRIA3 DTNB TSPYL2 SMARCD3 CERT1 HEXIM1 RGS5 MSX2 CORO1B ACACA FLOT1
P2RX1 PDE6G GLP1R H1-2 PLN CEBPA DAB2 ECT2 GNA15 NKX3-1 TSC2 TDG CYP3A4 DRD3 VIM STK4 KCNT1 PSEN1 LIPE CAD CTTN VDR GSK3B CFL1 CREB1
CARD9 PPARA CD3G PTPN1 KCNC3 SCN10A NMNAT1 OSBP GRIN2A GRIK1 ADAM17 PRKCI CD5 YWHAB CTNNB1 PIP5K1B CANX TRPV1 KCNMA1 CUL5 DLG1 PEBP1 WIPF1 ITGA6 GSTA4
MBP P2RX3 RARA KCNC1 SP1 KCNJ3 DLX3 NOX5 PFN1 GPSM2 TRAF2 RGS19 MEP1B TH PKN2 PTEN GRIA1 TFRC JAK2 RPS6KA5 CALD1 KIR3DL1 DBI GJB1 NOS3
EWSR1 KCNQ2 GMFB FUS KCNJ12 ADCY6 CAV1 NCOA3 GNG12 LMNB1 CNR1 KCNC4 USF1 STC2 BEST1 SNAI1 ALB STAT3 RAPGEF2 PSEN2 TRPC5 NFE2L2 GRK2 KRT17 SLC24A2
GSTP1 BLVRA CABP4 VTN HSP90AA1 PIP4K2A MAP3K3 H2BC15 CLIP1 ETS2 OPRD1 AQP4 RPS6KA1 FOSL1 TGFBR1 SDC4 DNM1L NCF4 PRDX6 NRGN POLR2A ITGA3 PRKCD CRKL PKN1
NRIP1 SLC9A3 CRTC2 PRKCZ BTK KCNJ11 RASGRP3 RELA GJA1 SSTR2 PRKAA1 FBXW8 CACNA1E CTPS1 MAT1A ADD1 RALBP1 MTOR AQP2 SPHK2 CNN3 CD226 HMGCR STOML2 LCP1
CNN1 PRKCH TRPC6 DLC1 HDAC7 PRKG1 MYO5A KCNJ8 MGMT EZR CD36 HES1 ADCY2 JUN F3 NKX2-1 EIF2S3 CKAP4 RELB PARD3 KRAS TBXA2R PPP1R14D MAPK1 PLCD1
MKLN1 LMNB2 PTGIR GRID2 PIN1 PTPN6 ITGB2 OCLN SLC22A1 CFLAR GRM5 CHN2 IBTK HNRNPK TRPV5 TRPV4 GAB1 PTPRA KDR ATF2 CACNG2 DUOX1 PLD1 ATF1 AKT1
EIF4E KCNJ5 ADRB2 ABCB1 KCNJ1 TBC1D4 HDAC4 KLF10 GABRB3 RASGRP1 SLC5A6 APPL1 CHAT PPP1R1B FXYD1 CRHR1 HDAC9 MMP2 CASR BCL10 GRIN2B SNCA RUNX2 RABEP1 UGT1A7
CHRNA4 BAX CFTR SLC6A3 TRIM28 STK17B RBM5 PTK2B ARHGDIB SLC1A1 CTNND1 FSCN1 CDK5R1 H3-3B ATP1A1 ATP2B4 NACC1 GUCY2C ADAP1 TRAF1 HTR1A LCK DGKD OSBPL9 MARCKS
ASIC1 KCNJ4 TP53 KCNA1 EIF6 RRAD NDRG2 RET NREP PRKN NOXA1 CASP9 SLC12A5 IRS1 RACK1 C5AR1 IRAK1 DES CLDN4 CCDC88A PKD2 PDGFRB ASS1 IL2RA FOXO1
KRT18 OPRM1 SNAP23 ESR1 CDCP1 NR2C1 TLR5 TAGLN ITGB1 PTPN7 ARHGAP35 TJP2 P2RY2 CHUK LIMK2 NLRC4 APTX FGFR1 CRYAB PTPN22 CACNA1C TRPV6 P2RY1 NR1H4 ABL1
CCR5 PDLIM4 PHGDH ARFIP1 ACO1 PEA15 STK39 PTPN11 GABRA4 MYH9 GRM7 SLC6A6 PDE3B AFAP1 NOLC1 HSF1 MAP3K7 KIT NHERF1 FOXO3 MPZ CDK1 EPB41 RBCK1 TXN
SMPD1 TRPM4 PARD6A PLAU SRC SELP MAP4K1 ADRA2A MARK2 APOBEC1 ITGB3 MUC1 GLRB SATB1 H3C1 GRIK2 ENOX2 MAPK14 PRKDC RYR2 SLC29A1 JPH2 PITPNB TFEB CDKN1A
F11R MBD4 DAP3 TNNI3 CBLB SLC6A12 IKBKB LCP2 P2RX2 CDK2 MYL12B NUMB NTRK1 HDAC5 CDKN2A DDI2 SRF SLC14A2 ADD3 DRD2 DGKG LRP1 GAD1 RIGI TLR4
TOP2A GEM TP73 RALB ORAI1 CREBBP CSNK1D KCNAB2 CYP1A1 PPP1R12A DNM1 SLC4A3 SH3BP2 GAP43 PIK3R1 CAMK2A NPHS1 EIF4EBP1 PA2G4 LRP2 PLCB1 CLCN1 CYBA MAPT CHEK1
UGT1A10 AKAP12 KCNK10 GABRB1 GABRG2 NCF1 HABP4 EIF4G1 POLH SNAP25 TJP1 RPS6KB1 ILF3 PTK2 PDPK1 PPP1R1A KCNJ13 STXBP1 PDE3A GSK3A TTN PACSIN1 MARCKSL1 PPP2R5D ADRA1B
CYTH2 GRIA2 LYN FBXW7 PRKD2 NSF CSPG4 FLI1 SYK MYH10 TNNT2 KCNH2 RTKN EGFR SLC18A3 MYL9 LTB4R GRIA4 MCL1 PPP2CA ITGB4 MAP1LC3B CXCR4 MYF6 PRKCQ
CACNA1B HSPB8 UGT2B7 PLCB3 PRKD3 MYBPC1 STAT1 BCL2 SERPINA1 RPS6 PLSCR1 SDC2 CACNA1D PRKAA2 RHO PRKACA TICAM2 PRKCE KCNA5 CDKN1B UBA1 GRM1 IL6ST HMGB1 RGS9
KCNE1 NFKBIA ATP2B2 STMN1 GAPDH PPP1R14A KIDINS220 MAPK9 PRKCG MARK3 FGFR2 ATP7B MAPKAPK2 RPS6KB2 HNRNPD LMNA SLC38A3 WNK1 SCG5 VASP PAK2 YES1 ERBB2 MYBPC3 MST1R
PLCG1 PRKCB RIN1 RPS3 AANAT GLI1 LLGL2 PDLIM2 SYT6 KCNN4 HSPB1 EP300 FYN MAP2K2 PXN PCGF1 RAF1 ROCK1 SLC1A2 ELAVL1 IQGAP1 FGF2 MET HCN2 SSH1
CD44 RASSF1 PAK1 ADD2 TUBA1C KLF4 ARHGDIA AGER HOXA9 PLSCR3 CORO1A CUX1 CBL GNAI2 TRPM6 ANXA1 PLEK NTRK2 KCNA2 HVCN1 INSR PFKFB3 TFAP2A MYOG RORA
YBX1 ICAM1 GNAZ CTBP1 RAB11A KCNK2 NEFM AKT3 ANXA2 WWC1 KCND2 AGTR1 SLC6A2 THOC5 YWHAZ CDK7 KCNQ1 TYR MAP2K4 YWHAH IRS2 MAP2K1 ASIC2 INPPL1 PRKD1
GRIN1 PRKCA AR NR2F6 NPR2 VCL PTPN12 SCN2A

Gene list: protein-kinase-c
